Organism: Homo sapiens
Source: Enrichr library Virus-Host PPI P-HIPSTer 2020
Set type: human proteins that interact, or are predicted to interact, with a virus or viral protein
Resource: http://phipster.org/

Genes (23):
ATM, B2M, BRCA1, CD8A, CDK2, CRLF2, CSNK2A1, EGFR, ESR1, FLNB, FN1, GRB2, GSK3B, KIR3DS1, LILRB2, LSAMP, MSN, SRC, STAT1, STAT3, TRGV3, TTN, VCAM1

Set: Cercopithecine betaherpesvirus 5 membrane protein RL11J (gene: RL11J)
